# phosphatidylethanolamine metabolic process (GO:0046337)

Organism: Drosophila melanogaster
Source: FlyEnrichr library GO Biological Process GeneRIF Predicted zscore
Set type: genes predicted for the term from their co-expression with genes already linked to it

Genes (101):
- hmw (hemingway)
- wdp (windpipe)
- D2hgdh (D-2-hydroxyglutaric acid dehydrogenase)
- Klp59C (Kinesin-like protein at 59C)
- eIF4E3 (eukaryotic translation initiation factor 4E3)
- orb2 (orb2)
- toc (toucan)
- vis (vismay)
- Hsp60C (Heat shock protein 60C)
- Nep4 (Neprilysin 4)
- kat-60L1 (katanin p60-like 1)
- Ntf-2r (Nuclear transport factor-2-related)
- speck (speck)
- Idh (Isocitrate dehydrogenase)
- wat (waterproof)
- mAcon1 (Mitochondrial aconitase 1)
- CG33791 (uncharacterized protein)
- Gal (beta galactosidase)
- Acp26Aa (Accessory gland protein 26Aa)
- Pcyt2 (Phosphocholine cytidylyltransferase 2)
- Prosalpha4T1 (Proteasome alpha4 subunit, Testis-specific 1)
- Zasp52 (Z band alternatively spliced PDZ-motif protein 52)
- smp-30 (Senescence marker protein-30)
- Sirt2 (Sirtuin 2)
- knon (knotted onions)
- Acam (Androcam)
- Vha55 (Vacuolar H[+]-ATPase 55kD subunit)
- CLIP-190 (Cytoplasmic linker protein 190)
- cry (cryptochrome)
- Nha1 (Na[+]/H[+] hydrogen antiporter 1)
- chb (chromosome bows)
- Lpin (Lipin)
- Sac1 (Sac1 phosphatase)
- Lkb1 (Lkb1 kinase)
- exu (exuperantia)
- ATP7 (ATP7)
- CG14740 (uncharacterized protein)
- Ucp4C (Uncoupling protein 4C)
- lobo (lost boys)
- Rhau (RHAU helicase)
- wash (washout)
- Cdlc2 (Cytoplasmic dynein light chain 2)
- pHCl-2 (pH-sensitive chloride channel 2)
- mil (milkah)
- CSN1a (COP9 signalosome subunit 1a)
- mib2 (mind bomb 2)
- bb8 (big bubble 8)
- Strip (Striatin interacting protein)
- Miro (Mitochondrial Rho)
- Klp59D (Kinesin-like protein at 59D)
- Eno (Enolase)
- Srpk79D (Serine-arginine protein kinase at 79D)
- tilB (touch insensitive larva B)
- Treh (Trehalase)
- capu (cappuccino)
- Irk2 (Inwardly rectifying potassium channel 2)
- betaTub85D (beta-Tubulin at 85D)
- Pink1 (PTEN-induced putative kinase 1)
- betaTub97EF (beta-Tubulin at 97EF)
- Acsl (Acyl-CoA synthetase long-chain)
- Rim2 (Replication in mitochondria 2)
- Esyt2 (Extended synaptotagmin-like protein 2)
- Pi4KIIalpha (Phosphatidylinositol 4-kinase II alpha)
- kermit (kermit)
- Root (Rootletin)
- eas (easily shocked)
- Mpc1 (Mitochondrial pyruvate carrier)
- Prosalpha6T (Proteasome alpha6 subunit, Testis-specific)
- mfrn (mitoferrin)
- Men (Malic enzyme)
- jar (jaguar)
- yuri (yuri gagarin)
- ProtB (Protamine B)
- Fmo-2 (Flavin-containing monooxygenase 2)
- CYLD (Cylindromatosis)
- Gpdh1 (Glycerol-3-phosphate dehydrogenase 1)
- tio (tiptop)
- Ubi-p63E (Ubiquitin-63E)
- Mst77F (Male-specific transcript 77F)
- loqs (loquacious)
- MCPH1 (Microcephalin)
- Mlp84B (Muscle LIM protein at 84B)
- Duba (Deubiquitinating enzyme A)
- Kank (kank)
- Cul3 (Cullin 3)
- mlt (mulet)
- YME1L (YME1 like ATPase)
- Myo61F (Myosin 61F)
- Gk1 (Glycerol kinase 1)
- Zasp66 (Z band alternatively spliced PDZ-motif protein 66)
- Aldh (Aldehyde dehydrogenase)
- LpR1 (Lipophorin receptor 1)
- twin (twin)
- Clk (Clock)
- Mfe2 (peroxisomal Multifunctional enzyme type 2)
- cmb (combover)
- Est-6 (Esterase 6)
- Erk7 (Extracellularly regulated kinase 7)
- mxt (mextli)
- Alas (Aminolevulinate synthase)
- Pkd2 (Polycystic kidney disease 2)
